microRNA set: STAMBP
Species: Homo sapiens
Database: miEAA, NPInter mature

microRNAs (16):
hsa-miR-18b-5p, hsa-miR-3190-5p, hsa-miR-493-3p, hsa-miR-190b-5p, hsa-miR-888-3p, hsa-miR-190a-5p, hsa-miR-493-5p, hsa-miR-18a-3p, hsa-miR-578, hsa-miR-3147, hsa-miR-18b-3p, hsa-miR-505-3p, hsa-miR-371a-3p, hsa-miR-375-3p, hsa-miR-4735-5p, hsa-miR-3202
